# tumor necrosis factor receptor superfamily binding

Organism: Homo sapiens
Source: Gene Ontology annotations
Aspect: molecular function
Evidence codes: IBA biological aspect of ancestor; IEA electronic annotation; IPI physical interaction; ISS sequence or structural similarity

Binding to a member of the tumor necrosis factor receptor superfamily.

Genes annotated directly (8):
- TNFSF11 (TNF superfamily member 11): enables, IEA
- TRAF2 (TNF receptor associated factor 2): enables, IEA
- TNFSF18 (TNF superfamily member 18): enables, IEA; ISS; IBA
- TNFSF10 (TNF superfamily member 10): enables, IEA
- TNFSF4 (TNF superfamily member 4): enables, ISS; IBA
- ADAM8 (ADAM metallopeptidase domain 8): enables, IPI with TNFRSF8 PMID:12777399
- TNFSF9 (TNF superfamily member 9): enables, IEA; IBA
- FADD (Fas associated via death domain): enables, IPI with FAS PMID:21109225

Further genes annotated to more specific terms (37):
LTB TRAP1 CASP8 TRAF1 STAT1 SIVA1 TNFSF13 CD70 TRAF4 TRAF5 TRAF3 RIPK1 NOL3 TNF CASP8AP2 TRAF6 MADD TMBIM1 PIDD1 TNFSF13B CD40LG MYD88 TNFSF14 TNFSF15 CASP3
LTA FASLG TRIM37 BID CFLAR DAB2IP EDA BEX3 FEM1B BABAM2 TNFSF8 TNFSF12

Identifier: GO:0032813
Synonyms: TNF receptor superfamily binding
Parent terms: is a cytokine receptor binding
Child terms with annotated genes: death receptor binding (17); tumor necrosis factor receptor binding (29); CD40 receptor binding (2); CD27 receptor binding (1)
